# X-linked warfarin sensitivity

Organism: Rattus norvegicus
Source: Alliance of Genome Resources disease annotations
Evidence codes: IEA electronic annotation

An inherited metabolic disorder that is characterized by bleeding complications when given warfarin for anticoagulation and that has material basis in variation in the F9 gene on chromosome Xq27.

Associated genes (1):
- F9 (coagulation factor IX): implicated via orthology, IEA based on F9 (Hsa)

Identifier: DOID:0080839
Synonyms: COUMARIN SENSITIVITY, X-LINKED
Parent terms: is a warfarin sensitivity
